Set: nasopharyngeal
Species: Homo sapiens
Database: Harmonizome dataset GeneRIF Biological Term Annotations
Set type: biological term
Association: gene-biological term associations from literature-supported statements describing functions of genes
Measurement: association by literature curation

Genes (430):
IL1RN, AGER, H19, CTNNBL1, PIM1, CCNG2, TEX101, BSG, MIR378A, XPC, ZMYND10, SMAD7, STC2, SNAI2, HGF, CD86, OGG1, GSK3B, HLA-DPB1, SATB1, LDHB, TNFRSF6B, XRCC1, KIR2DL3, NME1,
YBX1, BAX, TUBB4B, S100A9, MIR18A, MIR10B, NR4A2, CD82, IL12A, MIR138-1, BCL2L12, MMP1, LGALS1, CDH2, HLA-E, PFN1, MMP9, AGR2, MIR421, MYC, BRMS1, MIR155, TIMP1, HNRNPK, SERPINB5,
WNT1, KIR2DL5B, TIMP2, RBL2, LAPTM4B, IGF1R, MAP1LC3A, TNFSF10, H3-4, MIR34C, TLR2, PDLIM7, IGF2, MGAT5, NOTCH1, BECN1, IL16, HP, PLAUR, TYMS, PRKAA1, CLDN7, CYP2E1, COX7B2, TRAF3,
EDNRA, MIR320A, IL27, STMN1, CXCR2, IL12B, MIR100, MIR196A2, ACE, PCDH8, MIR375, KLF4, GSTM1, ITGA5, CD99, PML, CSTA, F11R, CHFR, TGFBR2, SOX2, EMP1, RBMS3, LGALS3, CYB5R2,
TRIP6, HLA-G, NANOG, BIRC3, TLR3, MIR146A, A2M, MIR7-1, PLK1, MIRLET7A1, IFNG, F2RL1, DLEC1, TNFAIP2, MMP3, ACVRL1, CKS1B, ARL2BP, CYP2F1, PRKDC, SIAH1, INTS6, PAWR, MIR18B, MIR608,
BPIFB1, MAP3K5, DHFR, IL1A, ABCG2, USP7, CLDN4, ANXA5, CCNG1, SPARC, CCN2, PTK6, F2R, MKNK1, MTHFR, CLCN3, CHEK1, NCOA3, TPST1, CCND1, ERCC1, EPHA2, TLR4, TERT, EZR,
SLC22A2, SLCO1B3, RASSF1, HIF1A, CAPG, UCHL1, FAS, TMEM8B, MMP12, CYP1A1, CFAP45, FASLG, SFN, BRAF, VIM, CD274, AKT1, MAPK3, NRP1, EGFR, SRI, PDCD1, TLR1, GNAT1, CRIPTO,
KRT18, CCNE1, TFAP2A, NR4A3, TGFB1, MIR205, CD209, VEGFA, UBAP1, CFB, CLDN2, CCND2, BPIFA1, TP73, LDHA, MED15, MMP2, MIR149, PCNA, CTNNBIP1, NOL3, PPARG, BCL2, SNAI1, BDNF,
ACTA2, MVP, MIR214, CTNND1, VWA5A, MIR185, HSPA4, HRAS, CHEK2, PSMB9, MIR633, CIP2A, RSF1, GSTT1, AQP1, MIR34B, LATS2, IL6, DLL4, CR2, CFLAR, RELA, JUN, FASN, AURKA,
TP53, CRYAB, CDK2AP1, COPS5, HSP90AB1, MST1R, ALDH1A1, MAPKAPK2, CDKN1B, CLPTM1L, NFKB2, FHIT, ID2, HAVCR2, HDAC1, SYCP1, MTA1, KRT1, RASSF2, HSPB1, MYOCD, ANXA3, CSNK2A1, WNT5A, HSPA1B,
PTEN, IL10, VEGFC, ME1, BAD, SP1, PEBP1, NTRK2, DIABLO, FOLR1, CAV1, ICAM1, EIF4E, CTNNB1, ID1, CASP8, CD80, IGK, IL2, MMP19, LPAR5, ITGA9, MTOR, FBXO30, MACC1,
SOD2, RAD51B, CDK4, NOS2, PMS2, LOC344967, CHUK, MIR151A, DROSHA, MEF2D, CTLA4, PTK2B, ANXA2, ETS1, FOXO3, DAPK2, IL18, CENPH, CDH1, BRD7, DICER1, TLR9, DUSP6, TNF, SPP1,
CDH4, BIRC5, CDKN1A, TAP1, FOXO4, CABIN1, MTDH, CXCL12, LGALS9, CLIC1, MIR144, CD44, CCNB1, HSP90B1, CXCL8, THY1, IL17A, CXCR4, KIR2DS5, GSTP1, DLC1, LARS2, ZEB2, ESR1, ANG,
HLA-B, TRPM7, SCARB1, NFKB1, MKI67, MPO, PHB1, FLT4, HLA-A, ERCC2, STK11, SYK, FSCN1, STGC3, FGF2, TRPC1, TWIST1, CRP, RASSF6, FBLN2, PARP1, KDR, ZNF423, ATM, BCL2L1,
HPSE2, ERP29, NUDC, MIR141, ENO1, CCL20, MICA, POSTN, XBP1, EDNRB, MAPK8, CCNE2, MIF, CDK1, MIR1-1, SP3, CLDN3, ASNS, BCAT1, HPSE, MIR200B, EZH2, CTSL, CADM1, OSCP1,
LCP1, TFPI2, RAC1, VEGFD, DDR1, MBL2, ADAMTS9, TP63, PTGS2, CENPF, FN1, TGFBR3, UBR5, SOD1, IL1B, PIK3CA, CDK10, PTP4A3, P2RY2, NBN, CDKN2A, KLF6, MIR200A, PROM1, ABCB1,
TIAM1, ERBB2, BMI1, MIR125A, WNT2B, TYMP, MDM2, LINC00312, PARK7, KDM3A, MAP2K4, EIF4G1, N4BP2, LTF, ABCC1, MAPK9, FLNA, APEX1, NAA80, CCL2, STAT3, RECK, TMBIM6, MIR29C, FOS,
DAB2, HSP90AA1, BNIP3, CASP3, FADD
